# Achondroplasia

Organism: Homo sapiens
Source: Enrichr library Jensen DISEASES
Set type: genes associated with a disease
Resource: http://diseases.jensenlab.org/

Genes (18):
COMP EXOSC6 FGF13 FGF18 FGF3 FGF9 FGFR1 FGFR2 FGFR3 FIBP GHR NPPC PTHLH SHOX SLC26A2 STAT1 TK1 TLX1NB
